general transcription initiation factor activity (GO:0140223)
Homo sapiens, miEAA, GO Annotations indirect mature

microRNAs (63):
hsa-miR-103a-3p, hsa-miR-107, hsa-miR-1277-5p, hsa-miR-1303, hsa-miR-143-5p, hsa-miR-15a-5p, hsa-miR-15b-5p, hsa-miR-16-5p, hsa-miR-18a-5p, hsa-miR-18b-5p, hsa-miR-190a-3p, hsa-miR-195-5p, hsa-miR-214-3p, hsa-miR-2277-3p, hsa-miR-24-3p, hsa-miR-2681-3p, hsa-miR-30a-5p, hsa-miR-30b-5p, hsa-miR-30c-5p, hsa-miR-30d-5p, hsa-miR-30e-5p, hsa-miR-3115, hsa-miR-3144-5p, hsa-miR-3191-3p, hsa-miR-3194-3p,
hsa-miR-329-3p, hsa-miR-3613-3p, hsa-miR-3619-5p, hsa-miR-362-3p, hsa-miR-3675-5p, hsa-miR-3907, hsa-miR-3934-3p, hsa-miR-3941, hsa-miR-3942-5p, hsa-miR-3944-5p, hsa-miR-424-5p, hsa-miR-431-5p, hsa-miR-4448, hsa-miR-448, hsa-miR-4504, hsa-miR-4652-5p, hsa-miR-4703-5p, hsa-miR-4735-3p, hsa-miR-4789-5p, hsa-miR-497-5p, hsa-miR-5011-5p, hsa-miR-542-3p, hsa-miR-548e-5p, hsa-miR-580-3p, hsa-miR-603,
hsa-miR-6083, hsa-miR-643, hsa-miR-657, hsa-miR-6728-3p, hsa-miR-6810-5p, hsa-miR-6838-5p, hsa-miR-6890-5p, hsa-miR-761, hsa-miR-8064, hsa-miR-8485, hsa-miR-9-5p, hsa-miR-935, hsa-miR-96-3p
